Organism: Sus scrofa
Source: Gene Ontology annotations
Aspect: molecular function
Evidence codes: IBA biological aspect of ancestor

Genes annotated directly (1):
- SLC5A3 (solute carrier family 5 member 3): enables, IBA

GO term: myo-inositol:sodium symporter activity
Enables the transfer of a solute or solutes from one side of a membrane to the other according to the reaction: myo-inositol(out) + Na+(out) = myo-inositol(in) + Na+(in).
Identifier: GO:0005367
Parent terms: is a myo-inositol transmembrane transporter activity; is a solute:sodium symporter activity
